citrate cycle
Homo sapiens, Harmonizome dataset KEGG Pathways

Set type: pathway
Association: protein-pathway associations from curated pathways
Measurement: association by literature curation

Genes (28):
- ACLY (ATP citrate lyase)
- ACO1 (aconitase 1)
- ACO2 (aconitase 2)
- CLYBL (citramalyl-CoA lyase)
- CS (citrate synthase)
- DLD (dihydrolipoamide dehydrogenase)
- DLST (dihydrolipoamide S-succinyltransferase)
- FH (fumarate hydratase)
- IDH1 (isocitrate dehydrogenase (NADP(+)) 1)
- IDH2 (isocitrate dehydrogenase (NADP(+)) 2)
- IDH3A (isocitrate dehydrogenase (NAD(+)) 3 catalytic subunit alpha)
- IDH3B (isocitrate dehydrogenase (NAD(+)) 3 non-catalytic subunit beta)
- IDH3G (isocitrate dehydrogenase (NAD(+)) 3 non-catalytic subunit gamma)
- LOC441996
- MDH1 (malate dehydrogenase 1)
- MDH2 (malate dehydrogenase 2)
- OGDH (oxoglutarate dehydrogenase)
- OGDHL (oxoglutarate dehydrogenase L)
- PC (pyruvate carboxylase)
- PCK1 (phosphoenolpyruvate carboxykinase 1)
- PCK2 (phosphoenolpyruvate carboxykinase 2, mitochondrial)
- SDHA (succinate dehydrogenase complex flavoprotein subunit A)
- SDHB (succinate dehydrogenase complex iron sulfur subunit B)
- SDHC (succinate dehydrogenase complex subunit C)
- SDHD (succinate dehydrogenase complex subunit D)
- SUCLA2 (succinate-CoA ligase ADP-forming subunit beta)
- SUCLG1 (succinate-CoA ligase GDP/ADP-forming subunit alpha)
- SUCLG2 (succinate-CoA ligase GDP-forming subunit beta)
